Transcription factor: FOXN4 (forkhead box N4)
Species: Homo sapiens
Database: ChEA3 tissue library, circulatory
Content: genes co-expressed with the factor in samples of this tissue

Co-expressed genes (300):
RP11-309L24.4, RP11-392A14.9, GJA9, SERPINA15P, BOLA3P2, KLF3P2, OR4G11P, RP3-492P14.2, TRIM51DP, MROH2B, ELL2P3, RP11-119H12.1, MED6P1, IGHVIII-82, Z84721.4, BTF3L4P4, OR4E2, C3orf85, MTND4LP18, SPDYE2B, VN1R91P, OR13Z2P, AC004911.2, RP5-1087E8.2, RP11-500M10.1,
RP11-183E9.2, RP11-159H10.4, DUSP13B, CTC-311G1.1, XKRYP1, XKRYP2, OR4G1P, CLDN2, FANCC, RPL9P16, RP11-427P5.2, UBE2CP3, SPINK14, NUTM2D, AC093166.2, NUTM2B, TAS2R15P, ITPRID1, RPL17P19, MTCO1P1, RP5-859I17.3, RP11-11C20.1, CH17-248H7.3, KCTD10P1, AC005105.2,
CDH19, USP9YP5, NUTM2G, VPS26BP1, RPS15AP34, GUCY2C, AC006116.20, CTA-125H2.3, AK4P5, CTD-3073N11.5, FAM166AP6, MTND1P18, RP11-111A24.1, RP11-944L7.6, RP4-560B9.5, RP11-216M21.1, RP3-354N19.3, ZNF839P1, SPATA31G1, CISH, RP11-157E21.2, MTCYBP29, DDI1, CTB-56J15.1, POLR2J3,
PSMA3P1, MUSK, PCNX4, NIPAL4, HRH2, IFNA7, BP-21201H5.1, DGKD, RP4-614C10.1, ZFP57, UNC45B, AGO2, PPP1R17, ADRA1A, CSNK1A1P1, RP4-654C18.1, NUTM2A, MESTP1, RP1-229K20.9, MTCYBP2, NME9, PCDHGA9, CDR1, PRSS59P, MROH5,
FAM186B, TECRL, DTNA, RP1-37M3.8, PCDHGB9P, KCNA2, DTX1, PCDH20, EEF1DP3, PDZK1, AC007677.2, RP1-232L24.5, BX004987.1, CH17-164J11.1, CD300LD, ASB14, HRH4, RP11-317F20.2, GAS7, ACSM6, RGS6, GS1-124K5.10, RP11-9J18.1, RP11-452D2.2, HMGB3P9,
CSN2, FAM135B, TAS2R64P, AL590762.10, OR4G3P, ANKRD20A3P, RP11-107E21.1, TTC7B, RHBDL2, ZNF840P, WASH5P, POLR2J2, RPL5P13, TATDN2P1, MLYCD, BMS1P17, RBPMS, OCLN, RP5-1063M23.3, MTMR7, MTCO3P39, C15orf40, RP11-667K14.8, SPDYE5, RP11-358D17.1,
IGKV2-40, RP4-593M8.1, GARNL3, SLC1A3, RP11-368J22.2, ADH4, ZNF814, ABCA10, TRIM56, KRTAP11-1, ZC3H14, DCP1B, SPDYE16, PYDC2, PRSS48, TSEN2, RP11-777B9.5, RP11-1060J15.3, ZNF587B, HSPB7, ZNF385D, ABI2, ZNF708, RAB3IP, MYOM3,
SYPL2, AVL9, PATE4, AC013461.1, PCDHGA6, SPDYE10, TAS2R62P, SOD1P1, ZNF562, RP11-424M22.1, CIMAP1A, DNHD1, ABCC6, ZNF431, INSYN2A, RBMX2P4, FAR2P2, KATNAL2, CARINH, BRIX1P1, TACR1, FAM181A, ACTA1, NPIPB5, ACSS3,
MTND1P32, SLC6A20, CASP14, CMYA5, FAM106A, RP11-494I9.1, RGMA, TIMM23B, NPIPB4, PCDHGA5, TSPYL6, SLC4A5, RP11-58O3.1, MPV17L, NANOGP5, VIPR2, PDE12, GDAP1L1, RP11-613F22.6, ZNF551, AC109486.1, WTIP, CIMIP5, ABHD12B, MYORG,
C2CD3, ZNF154, RP11-656G20.1, C4BPB, SNRPCP16, MTND2P40, RP11-641C17.3, FGF13, RP11-253I19.4, MRPS33P2, IGFL4, NAA25, POTEH, AKAP6, SYT15, NUDT13, BMS1P1, NEGR1, UNC80, ACOT11, OLA1P3, ZNF37A, SPDYE1, TRIM43CP, GTF2IP7,
XKR4, GPRASP3P1, TAS2R30, MLXIPL, DYNAP, LDHAL6A, USP45, MTND2P23, KCNB1, SHPRH, TLL2, OR52E7P, AC004076.7, RP11-420K10.1, BTBD18, MYH4, DES, HNRNPA1P54, RP11-226E21.4, OPN5, ZNF91, REV3L, RP11-124L9.2, CTD-2206N4.4, RP11-465K4.4,
CTB-50L17.14, GK5, AP000857.2, ANKRD2, OPHN1, XIRP2, CFLAR, PDE6A, STARD9, LASP1NB, ZNF442, MT-ND6, RP11-505K1.1, RP11-99A14.1, FAM47E, SLC35E3, LILRB5, JPH2, RASEF, NEUROG3, ANKLE1, CYP3A4, CNKSR3, CCDC125, RP11-18B3.2
